# 18234966-Table1b

Organism: Homo sapiens
Source: Harmonizome dataset GeneSigDB Published Gene Signatures
Set type: PubMedID
Association: gene-PubMedID associations by PubMedID of publication reporting gene signature
Measurement: association by data aggregation

Genes (12):
- BTBD1 (BTB domain containing 1)
- CSN1S1 (casein alpha s1)
- EGR1 (early growth response 1)
- EGR2 (early growth response 2)
- ELAVL3 (ELAV like RNA binding protein 3)
- FOS (Fos proto-oncogene, AP-1 transcription factor subunit)
- IFI16 (interferon gamma inducible protein 16)
- KLK3 (kallikrein related peptidase 3)
- MSH5 (mutS homolog 5)
- OLR1 (oxidized low density lipoprotein receptor 1)
- PKLR (pyruvate kinase L/R)
- TP53 (tumor protein p53)

Study: PMID:18234966
Link: http://genesigdb.org/genesigdb/signaturedetail.jsp?signatureId=18234966-Table1b
